# sphingomyelin metabolism/ceramide salvage

Organism: Homo sapiens
Source: Harmonizome dataset HumanCyc Pathways
Set type: pathway
Association: protein-pathway associations from curated pathways
Measurement: association by literature curation

Genes (8):
- ENPP7 (ectonucleotide pyrophosphatase/phosphodiesterase 7)
- SAMD8 (sterile alpha motif domain containing 8)
- SGMS1 (sphingomyelin synthase 1)
- SGMS2 (sphingomyelin synthase 2)
- SMPD1 (sphingomyelin phosphodiesterase 1)
- SMPD2 (sphingomyelin phosphodiesterase 2)
- SMPD3 (sphingomyelin phosphodiesterase 3)
- SMPD4 (sphingomyelin phosphodiesterase 4)

Link: http://humancyc.org/HUMAN/NEW-IMAGE?type=PATHWAY&object=PWY3DJ-11281
